Organism: Xenopus laevis
Source: Gene Ontology annotations
Aspect: molecular function
Evidence codes: IEA electronic annotation

Genes annotated directly (2):
- baz1b.S (bromodomain adjacent to zinc finger domain 1B S homeolog): enables, IEA
- baz1b.L (bromodomain adjacent to zinc finger domain 1B L homeolog): enables, IEA

GO term: histone H2AXY142 kinase activity
Catalysis of the reaction: histone H2AX-tyrosine (position 142) + ATP = (histone H2AX-phosphotyrosine (position 142) + ADP. This reaction is the addition of a phosphate group to the serine residue at position 142 of histone variant H2AX.
Identifier: GO:0140801
Synonyms: gamma-H2AX-S142 kinase activity; histone H2AX-Y142 kinase activity; histone kinase activity (H2AX-Y142 specific)
Parent terms: is a protein tyrosine kinase activity; is a histone H2AX kinase activity
